Set: PMC3623009 F1
Species: Homo sapiens
Database: Enrichr library PFOCR Pathways 2023
Study: PMC3623009
Set type: genes read from a pathway figure of a published paper
Resource: https://pfocr.wikipathways.org/

Genes (18):
CR2 CD59B CD55 C2 CP CR1 TCN1 FLNB C3 CD46 CLU C5 C4B CD55B C4A C9 FH CD59
